microRNA set: regulation of peptide hormone secretion (GO:0090276)
Species: Homo sapiens
Database: miEAA, GO Annotations indirect mature

microRNAs (20):
- hsa-miR-1247-3p
- hsa-miR-1289
- hsa-miR-1304-3p
- hsa-miR-224-3p
- hsa-miR-3194-3p
- hsa-miR-3198
- hsa-miR-4294
- hsa-miR-4309
- hsa-miR-431-5p
- hsa-miR-4694-3p
- hsa-miR-4695-3p
- hsa-miR-4772-3p
- hsa-miR-522-3p
- hsa-miR-5691
- hsa-miR-6514-5p
- hsa-miR-6736-3p
- hsa-miR-6787-3p
- hsa-miR-6805-3p
- hsa-miR-6890-3p
- hsa-miR-924
